microRNA set: negative regulation of cell proliferation involved in kidney development (GO:1901723)
Species: Homo sapiens
Database: miEAA, GO Annotations indirect mature

microRNAs (75):
- hsa-miR-103a-3p
- hsa-miR-128-3p
- hsa-miR-15a-5p
- hsa-miR-15b-5p
- hsa-miR-16-5p
- hsa-miR-1827
- hsa-miR-1910-3p
- hsa-miR-195-5p
- hsa-miR-1972
- hsa-miR-205-3p
- hsa-miR-216a-3p
- hsa-miR-219b-3p
- hsa-miR-24-3p
- hsa-miR-2467-3p
- hsa-miR-25-3p
- hsa-miR-302f
- hsa-miR-32-5p
- hsa-miR-3612
- hsa-miR-363-3p
- hsa-miR-367-3p
- hsa-miR-3681-3p
- hsa-miR-377-5p
- hsa-miR-3915
- hsa-miR-3928-3p
- hsa-miR-3942-3p
- hsa-miR-3942-5p
- hsa-miR-409-3p
- hsa-miR-424-5p
- hsa-miR-4257
- hsa-miR-4269
- hsa-miR-4284
- hsa-miR-4325
- hsa-miR-4436b-5p
- hsa-miR-455-3p
- hsa-miR-4640-5p
- hsa-miR-4645-5p
- hsa-miR-4668-5p
- hsa-miR-4673
- hsa-miR-4695-5p
- hsa-miR-4703-5p
- hsa-miR-4722-5p
- hsa-miR-4726-5p
- hsa-miR-4751
- hsa-miR-4755-3p
- hsa-miR-4768-3p
- hsa-miR-488-3p
- hsa-miR-497-5p
- hsa-miR-508-5p
- hsa-miR-548u
- hsa-miR-5582-5p
- hsa-miR-5693
- hsa-miR-6077
- hsa-miR-6086
- hsa-miR-615-3p
- hsa-miR-6499-3p
- hsa-miR-650
- hsa-miR-6511a-5p
- hsa-miR-6516-5p
- hsa-miR-653-5p
- hsa-miR-665
- hsa-miR-6715b-5p
- hsa-miR-6807-5p
- hsa-miR-6808-5p
- hsa-miR-6838-5p
- hsa-miR-6840-3p
- hsa-miR-6847-5p
- hsa-miR-6893-5p
- hsa-miR-6895-5p
- hsa-miR-7161-5p
- hsa-miR-7703
- hsa-miR-8485
- hsa-miR-92a-3p
- hsa-miR-92b-3p
- hsa-miR-940
- hsa-miR-95-5p
